Organism: Homo sapiens
Source: ChEA3 tissue library, ovary
Content: genes co-expressed with the factor in samples of this tissue

Co-expressed genes (300):
RP11-735A19.2, KRTAP5-9, DMRTC2, AC096582.9, MGC2752, NONOP2, MTND3P4, PGAM5P1, SOX14, RFPL2, NKX2-2, RP11-99E15.3, LMNTD2, TMC6, RP11-206P5.2, ALG1L3P, PRAMEF12, PCMTD1P2, ZNF317P1, CTD-2533K21.3, RAMP3, NXT1P1, ACHE, HOXD12, SLC9A3P1,
DNAL1, RP11-546B8.6, MOS, KRT26, SLITRK2, PCDHGA6, FCN1, RP11-342M1.7, NCBP3, FOXN3P1, RP11-560G2.2, RYR1, SPHAR, RAB37, LRFN5, POM121L1P, NCR1, ZNF8, CLIP1, PCMTD1P1, SFT2D3, HELB, FCAR, SKA1, ASB18,
BTF3P10, RPLP0P2, BMF, AC083875.2, FAM90A9, RP5-1041C10.3, HLA-V, AC026369.1, KLHDC9, SAA3P, FAM90A13, FAM90A16, FAM90A4P, AP4S1, VAX1, SLC5A5, FAM90A18, FAM90A19, FBRSL1, FAM90A3, FAM90A14, FAM90A8, CTB-134H23.3, ZNF826P, P2RX6,
CPAMD8, MSANTD1, RREB1, OR5M6P, CTB-159G17.3, GARIN5B, TPD52L3, FAM90A5, GRM2, RP11-278L15.6, RP5-875H3.2, SLC22A8, THAP12P9, RP5-1121H13.1, RAB44, NPBWR1, BRWD1P3, SAPCD2P3, AS3MT, RP3-449O17.1, ZNF724, CTSLP8, C6orf89, RP11-927P21.7, TEDDM1,
RPL26P30, OR10R3P, ZBP1, VASH2, ZNF585B, LMOD3, PDE10A, IFNK, IRX1, MARK2P6, ICE1, MMAA, RP11-347C12.3, DCP1B, HDAC6, CICP20, RP11-560A7.1, SH2B1, ZNF788P, GAPDHP33, ZYG11B, RP11-269G24.8, RP11-296P7.4, SYT6, OSCAR,
RP11-332L8.1, LIN28AP1, AC226150.3, ZBTB11, PPP1R13L, CH507-254M2.4, LGALS7, ZNF785, AP004289.1, FAM221A, FLACC1, EEF1DP5, THBD, TTLL11, RP11-97N10.1, OR51H2P, UNC5A, SUMO2P17, RP11-421K23.1, KLF18, RP11-136F16.2, RP6-218J18.2, ATP5MGL, ZNF765, GALNTL6,
CICP11, MGAT4C, MTCO1P31, AKAP6, AC018442.1, RRAGD, RP11-753B7.2, Z95704.3, AMELX, ZNF670-ZNF695, RP11-1109M24.15, OR51F5P, SOX10, RP11-747H12.1, KRTAP10-13P, ZNF445, SLC49A3, CYCSP4, OR2AL1P, PLCE1, CALR4P, CCDC169, MED28P8, SIGLEC11, MTND1P11,
ZNF773, YBX1P7, IFNL4, L2HGDH, OR5BE1P, ABCA17P, RP11-65E22.2, RP11-307A17.2, RP11-397E7.4, DNM1P46, RP5-964H19.2, BTN1A1, SPATA8, EXOGP1, HMGB1P11, CYB5R5, JUND, ATRIP, MYL10, DPRXP5, BRAF, RP11-549A6.1, RPL7P34, ASS1P1, PEAK1,
SUMF1, RP4-597J3.1, NUCKS1P1, PEX16, RP5-901A4.5, ADAMTS8, RP11-510M2.4, DUX4L27, RP11-565H13.3, ADCY2, KRT8P23, RP11-11A5.1, CDH22, ZPR1, SLC25A5P5, KRT17P5, WFIKKN1, MTCO3P11, MTND4LP10, USP16, RP11-315D13.1, IL6RP1, EPHA1, IGSF9, PEX26,
MTCO1P51, RP11-44F21.4, CUX2, HARS1, OR51I1, OR2A12, ARL2BPP1, RP11-566K19.12, NR2E1, CLRN2, OR7E29P, GK5, BCL9P1, EPB41L4A, SF3B3, RP11-57K17.1, FIG4, SEPTIN4, USP17L18, SLC28A2, RP11-1180F24.1, PTCRA, RP11-140K17.2, PLEKHG7, ATG2A,
CDKL5, KCNB1, SMIM31, AC098831.4, SLC25A51P1, MTND3P2, HTR3E, ZNF736, RFTN1P1, TMOD2, RP11-297B17.2, BMS1P21, DUSP8P1, DPY19L2P2, CNGA4, TGM7, OXCT2P1, C16orf82, TAC4, PSTPIP1, RP11-445J14.1, CTD-2272G21.2, NOPCHAP1, CTD-2258A20.3, RP11-419M24.5,
RP11-244J10.1, PPP1R21, FAM27E3, BEND3P2, CENPCP1, TRBV10-3, CYP11B1, KIAA1328, TSNARE1, ZNF321P, AC006994.1, RASEF, KCNV2, AC007560.1, NDUFV3, ZNRF2P2, RP11-807H22.5, GGTLC1, CEACAM22P, RP11-126O22.4, PTPRA, RP11-364B6.2, RTP2, MRM3P2, GNB5

Transcription factor: RBSN (rabenosyn, RAB effector)
